# PMC4662455-oncotarget-06-18780-s005.xls-MYC In PC3-Table S4 The List Of Genes Dysregulated By siMYC In PC3 MYC

Organism: Homo sapiens
Source: Enrichr library Rummagene transcription factors
Set type: gene sets mined from supplementary tables of open-access papers
Resource: https://rummagene.com/

Genes (59):
- TGFB2 (transforming growth factor beta 2)
- CDKN2A (cyclin dependent kinase inhibitor 2A)
- HDAC6 (histone deacetylase 6)
- CDC25B (cell division cycle 25B)
- MCM6 (minichromosome maintenance complex component 6)
- DBF4 (DBF4-CDC7 kinase regulatory subunit)
- BUB1 (BUB1 mitotic checkpoint serine/threonine kinase)
- SKP2 (S-phase kinase associated protein 2)
- MAD2L1 (mitotic arrest deficient 2 like 1)
- CCNB1 (cyclin B1)
- ESPL1 (extra spindle pole bodies like 1, separase)
- CDKN1C (cyclin dependent kinase inhibitor 1C)
- PTTG1 (PTTG1 regulator of sister chromatid separation, securin)
- CDKN1B (cyclin dependent kinase inhibitor 1B)
- MCM3 (minichromosome maintenance complex component 3)
- CDC20 (cell division cycle 20)
- E2F2 (E2F transcription factor 2)
- TBC1D8 (TBC1 domain family member 8)
- CDKN2B (cyclin dependent kinase inhibitor 2B)
- MCM7 (minichromosome maintenance complex component 7)
- CCNA2 (cyclin A2)
- RELA (RELA proto-oncogene, NF-kB subunit)
- GBA2 (glucosylceramidase beta 2)
- CCNB2 (cyclin B2)
- ORC1 (origin recognition complex subunit 1)
- GADD45A (growth arrest and DNA damage inducible alpha)
- CCNA1 (cyclin A1)
- MAPK8 (mitogen-activated protein kinase 8)
- CREB3 (cAMP responsive element binding protein 3)
- RPA1 (replication protein A1)
- CDC14A (cell division cycle 14A)
- CREB3L1 (cAMP responsive element binding protein 3 like 1)
- PRKDC (protein kinase, DNA-activated, catalytic subunit)
- CDKN1A (cyclin dependent kinase inhibitor 1A)
- CDC7 (cell division cycle 7)
- PIK3CA (phosphatidylinositol-4,5-bisphosphate 3-kinase catalytic subunit alpha)
- PLK1 (polo like kinase 1)
- PTTG3P (pituitary tumor-transforming 3, pseudogene)
- GADD45B (growth arrest and DNA damage inducible beta)
- CCNE2 (cyclin E2)
- PTTG2 (pituitary tumor-transforming 2)
- ARF3 (ARF GTPase 3)
- GSK3B (glycogen synthase kinase 3 beta)
- CDH1 (cadherin 1)
- RB1 (RB transcriptional corepressor 1)
- SMAD3 (SMAD family member 3)
- JUN (Jun proto-oncogene, AP-1 transcription factor subunit)
- DTX4 (deltex E3 ubiquitin ligase 4)
- RBBP8 (RB binding protein 8, endonuclease)
- BUB1B (BUB1 mitotic checkpoint serine/threonine kinase B)
- MCM2 (minichromosome maintenance complex component 2)
- ABL1 (ABL proto-oncogene 1, non-receptor tyrosine kinase)
- SMAD2 (SMAD family member 2)
- CDC14C (cell division cycle 14C)
- CDK1 (cyclin dependent kinase 1)
- PRIM1 (DNA primase subunit 1)
- MCM4 (minichromosome maintenance complex component 4)
- CDC14B (cell division cycle 14B)
- FBXW7 (F-box and WD repeat domain containing 7)

Study: PMC4662455
